Organism: Drosophila melanogaster
Source: Alliance of Genome Resources curated wild-type expression

Genes expressed here (1):
- Crz (Corazonin): (third instar larval stage, RNA in situ) PMID:15669053

Structure: larval corazonin neuron of pars lateralis
Larval corazonin-expressing neuron that has its soma in the pars lateralis (Siegmund and Korge, 2001). It projects to the ring gland, via the nervus corporis cardiaci, where it has peptide release sites in the aorta, corpus cardiacum, corpus allatum and the prothoracic gland (Siegmund and Korge, 2001; Imura et al., 2020; Huckesfeld et al., 2021; McKim et al., 2024). In the prothoracic gland, it makes contacts with the PTTH neurons, which express the corazonin receptor (Imura et al., 2020). There are three of these cells per hemisphere (Siegmund and Korge, 2001; Park et al., 2008; Imura et al., 2020). It also expresses short neuropeptide F (Park et al., 2008).
Identifier: FBbt:00052005
Synonyms: CC-LP 2; larval corpus cardiacum innervating neurosecretory neuron of the lateral protocerebrum 2; larval l-NSC CRZ; PL4-6
Parent terms: is a prothoracic gland innervating neuron; is a embryonic/larval corpus allatum innervating neuron; is a embryonic/larval corpus cardiacum innervating neuron; is a sNPF neuron; is a larval corazonin neuron; is a larval neurosecretory cell of pars lateralis
